Organism: Homo sapiens
Source: Harmonizome dataset Klijn et al., Nat. Biotechnol., 2015 Cell Line Gene Expression Profiles
Set type: cell line
Association: gene-cell line associations by differential expression of gene across cell lines
Measurement: gene expression by RNA-seq

High expression (858):
NDUFS2, INTS1, NR1I3, NMB, DEDD, CDC42BPB, KIAA0319, ZNF839, ADAM8, DROSHA, BAG5, PACSIN3, CDIPTOSP, ST3GAL4, NECTIN4, CINP, ZNF185, BCL7C, MPZL3, SHC1, NIT1, ACP6, LOC728613, ZBTB42, PDCD6,
MIR4775, CCNYL1, LMBRD2, LOC100128653, MAFK, MIR762, UFC1, IGSF8, CABYR, MUC1, SDHA, BTBD6, EGF, SEC23B, CASP9, F11R, RAB10, PRKCZ, NPR3, METTL21A, PKIB, ATP5MJ, ANKRD9, S100A16, CEACAM19,
NRG4, S100A10, MTX1, BANP, NDUFS6, FURIN, ATP5MG, SULT2B1, TSKU, UBE4A, CPS1, RNF40, NDRG3, NCSTN, CACNB2, UNKL, PPIL3, EPAS1, USF1, ZBTB7B, G6PD, FDX1, NSUN2, VWA7, EIF5,
PWWP2B, ICMT-DT, COA6, CDS1, TOMM40L, KNDC1, RCOR1, VSIG10L, KLHL2, SRXN1, XRCC3, INTS3, PSMC3, BRF1, RHOV, LOC100505666, DUSP19, TMEM182, EGLN1, ACP2, TBX6, GALNT3, NRN1L, SDHC, RAB5IF,
SCRN3, CGN, MIGA1, CARD6, TMEM267, SKAP2, S100A11, PMVK, ARCN1, JAKMIP3, GCLC, CRYBG2, DHX32, TP53INP2, SLC35A3, DNAJC21, PRR13, CEP170B, EMC3-AS1, GBA1, ZDHHC5, LYPD3, NOTCH3, PSMD4, ADAR,
SLC3A2, ZNF503, NECAB3, NOMO3, TRIP13, OSGIN1, SLC39A1, ITFG1, ZFYVE21, VPS18, CTSL, C2CD2, DCST1, TTC39C, CYP1B1, FLAD1, NUDT9, CLPTM1L, RDX, ABCD1, TGIF2-RAB5IF, CCDC127, RNF149, TMEM184A, CRIP1,
NR4A2, IL13RA1, LOC100506870, TEDC1, TIRAP, SCAMP3, VWA1, GBA1LP, EXOC3, DLG5, USP21, TSPAN14, DPM3, LPGAT1, SLC7A5, ABCA12, PAFAH2, PHLDB3, ACOX2, B4GALNT1, LOC100510710, SLC45A4, CAMK2N1, ANKEF1, PDCD6IP,
RIMOC1, NOMO2, PLA2G12A, TYMP, NDUFB3, TUBA4A, AKT1, HECTD2, DLAT, PANX2, FECH, PFKP, GDPD3, PDXDC1, ALDOA, OPN3, JTB, NNT-AS1, GOLM1, LOC730081, GPR75, TACC2, TMED3, B4GALT1, ABCG2,
C5orf22, GNS, MGST3, PMEPA1, GSR, COA8, RPP14, DERA, SMUG1, CTBS, PIGS, SLC46A3, DNASE1L1, PHKB, CELA2B, KRT80, S100A14, BNIPL, KIF21A, MRPS30, FAM3A, EPN3, DDX23, OXCT1, NDUFA3,
CPM, LPCAT1, ADAM15, COPZ1, COMTD1, PIP4K2C, TAS1R3, FAABTP, ATP9B, HSD3B7, MINDY1, SLC50A1, STAT3, GPR157, NEIL3, DIP2C, CREG1, HAX1, GDAP2, H2BC4, SNX27, TMEM208, C5orf34, BRD9, TPM3,
TMEM219, SLC11A2, SPPL2A, ATPSCKMT, SLC16A4, B4GALT3, BLVRB, HECW2, UBL4A, ZNF622, MYL6, SLC8B1, AIFM2, PPP1R13B, EFNA1, MTX2, LINC00482, BOLA2, OAZ3, NUDT17, ATP11A, RIT1, PAIP1, NAA20, LDHD,
BCL9L, AP1S3, GRAMD1B, MST1R, GALNT2, DHRS7, PFDN2, ATP6AP1, ACOT13, LTAP1, GPR153, HFE, RACGAP1, TRAF3, KMO, KSR1, YY1AP1, TNKS2-DT, SKA2, SRD5A1, MAP7, RETREG1, PRKAA1, NIF3L1, MICALL2,
APLP2, CSGALNACT1, SLC25A43, BZW1, ABHD8, GCLM, TDRKH, ABHD4, SOD1, KCTD9, KRTCAP3, ALG1L1P, TSLIG1, SPRYD3, CDK12, USP39, SLC39A8, GHITM, PSCA, AFAP1-AS1, BCL3, PET117, NUDT14, SEC24C, RMDN3,
BRIX1, MOCOS, NRDC, KRT7, ZSCAN31, COPA, IL17RC, VWA5A, SUMF1, TMX2, SLC41A3, ZFP64, CFAP126, FAAP20, PIPSL, BAIAP2L1, TUFT1, LRP10, SMAD2, CNNM4, LDLRAD1, PDIA3P1, CPLANE1, SMG8, ATP5F1B,
GRAMD1C, CMTM4, BCAP31, GALNS, SLC26A1, FLJ41757, NOMO1, IFI27L1, SPINT1, KLC1, HDAC4, UGDH, HPCAL1, NDUFA1, TJP3, PACS2, MIDN, BAG1, COQ9, VPS35L, DAP, TAGLN2, ABCB6, BEGAIN, TOM1,
PTS, PCGF1, MAP2K6, MARCHF6, TMEM14A, SIK1, LOC100506674, CMBL, SPTSSA, RPS6KB2, TDP2, ABHD12, EML5, DCAF8, SMKR1, TMPRSS6, CPTP, OXNAD1, EMC4, FANK1, GOLM2, SGPP1, PPOX, ACTR6, EMC3,
ENDOD1, SDCBP2, FTH1, GGCX, PITPNM1, PPP2R2D, HGSNAT, TMCO4, PHKG2, TAX1BP1, STYK1, SLC35E3, OTULIN, PSMB4, NPAS2, PGRMC1, KCTD6, VAMP8, MRTFB, ATF6, ATG4A, SLC39A6, UQCRC2, DYSF, CLIP1,
HYAL2, S100A6, CREBL2, ANXA9, MRPL36, KIF16B, RAD1, MTMR2, ATG101, CDIPT, GSEC, PDZD2, RUSC1, TMX2-CTNND1, DPY19L1, CHCHD10, SHROOM1, FBRS, SH3BP5, CYSRT1, ACBD5, CHP1, OS9, SIRPB2, SIVA1,
SLC38A10, AGL, AP1G1, H4C8, ITGB1, FUNDC2, METRNL, NSFL1C, MRPL9, TAF13, GLB1, PRSS27, TMEM79, SLC6A6, KRTCAP2, PKD1L2, C18orf32, NOTCH4, FKBP1A-SDCBP2, ANKRD39, TKT, AP4E1, RHOBTB1, ATP1B3, MKKS,
SLC48A1, FLVCR2, TMEM62, TSPAN13, TMEM106B, MKRN2OS, CEP72, CPE, LOC100506504, CTNND1, PDE4DIP, SCO2, ASAH2B, NPR1, ALAS1, PGD, BSCL2, CLCN3, ERO1A, RAB27B, ABCC2, PFKFB2, TTC7A, NR4A1, SRPRA,
TTLL7, SGK2, FAM8A1, FAM110A, TBC1D30, ZFR, KICS2, SLC26A10P, CLCF1, DUSP8, BOLA1, ZNF687, REXO2, FRRS1, TPPP, RASD1, PIM3, LOC644762, COXFA4L3, TRAF4, CKS1B, ADGRF3, PPP1R3B, TNFRSF1A, ERLEC1,
LAGE3, BCO2, FRK, RPGRIP1, LOC100506804, CLPTM1, PTP4A1, IGF1R, PLBD1, MRPL53, IKBKG, CDC42BPG, AQP3, DHX29, SULT1A3, TMBIM6, NUP155, C1orf56, NQO2, NBPF10, GOSR1, SUPT7L, ARF3, FMO5, UNC50,
FDPS, CLU, ZDHHC9, CTSV, ZDHHC11, NAXE, ASPH, ACOT11, POLR2B, PVR, SMCO4, ALDH3B2, TFG, LMTK3, LOC100130547, PSMD11, GLMP, EFCAB14, MPP1, UGGT1, GSTP1, AMACR, TARS1, SECTM1, MANSC1,
DNASE1, RPL13P5, EMC10, TMEM87A, SUCLA2, ENO1-AS1, RNF24, NFS1, PPDPF, TSTD1, SC5D, C2orf15, CYB561D2, NAMPT, NBEAL2, PIGQ, MTRR, PTK6, C8G, TGFBR3L, PITRM1-AS1, SLC2A3, DSTN, GOLGA5, UBE2Q1,
DCXR, C22orf46P, TMEM144, ANGPTL4, NR2F6, STK26, PIGK, PSMD10, UBOX5, PRKAB2, OSMR, SCPEP1, TMEM25, SLC49A3, RHOB, GSTK1, ASH1L, NDUFS3, SCARB2, FUCA1, PGM2, RALB, FAM174A, TMPPE, IDH3G,
JPH3, SLC9A3-OT1, TSNAX, MYO10, VAMP7, LOC100129781, ATAD3C, ADAT1, ARHGAP44, TLR6, SUB1, SLC2A8, CHD1L, CCDC9, SLC67A2, CDC50A, FAM186B, MLLT11, PITRM1, VRK2, NADK2, CCND3, MROH8, NHSL3, SIDT2,
LIPH, IARS2, KRR1, AGTRAP, BHLHE40, CNDP2, CDCA4, ME1, PEX19, NCKAP1, GARIN5A, C1QTNF3-AMACR, IER5L, PLS3, LOC100287049, CD99, PTGR1, PRR11, PRRG2, COX7A2, MYL9, CWF19L2, CDR2L, SOX15, MIR555,
PER2, GLIPR1, ERGIC1, NECAP1, USP32, ILF2, HTATSF1P2, LOC100132240, SLC7A11, TRIM17, MGST1, NDUFB1, FASTKD2, TRMT61A, SLC16A14, TRIP11, ZNRF2, ZNF888, RBM8A, MAN2B2, SLX4IP, PKLR, CMIP, CD2AP, TFEB,
SNHG28, PCGF5, NT5C1B, DUSP16, LAD1, GGT1, ASB8, KLHDC4, DNAAF4-CCPG1, FAM241B, SORT1, DECR2, HACL2, LRFN4, GTF3C2, B4GALT4, CCPG1, PTPMT1, MFF, TAOK2, BLTP2, STAT4, TMLHE, ARHGAP1, DSTNP2,
NPLOC4, RAB40C, PECR, UHMK1, PI4KB, RNF26, MON2, AHCYL2, TTC8, AMOTL1, NOSTRIN, GBP2, CPEB2, KCP, LOC648987, GM2A, ZNF408, MTLN, RUSC1-AS1, C11orf24, COPS7A, DCST2, TMEM131, CFAP263, ADCY6,
TUBGCP2, PPP2R1B, RNF135, SSX2IP, MYO5C, RBCK1, OTUB2, ARPC1B, ANXA7, PRDX1, C6orf136, PRICKLE4, BLOC1S1, FAM151A, WNT9A, SERINC3, KRT10-AS1, RREB1, MIR3682, GABARAPL1, MRPS21, C6orf132, FAHD2B, AS3MT, AHR,
TFCP2L1, STEAP2, KRT10, NFE2, TMCO1, ANKRD42, SLC16A13, BPNT1, ARHGEF12, CARD14, OVGP1, ADIPOR1, LAMTOR5, HYOU1, GTF3C2-AS1, TCN2, C1S, ZDHHC11B, DIP2B, CCT5, FBXL19-AS1, SLC7A11-AS1, CAPN15, SLX1A-SULT1A3, FAM50A,
SPRN, LOC401052, GPR156, TTC9, ENTREP3, LMTK2, OGDH, COX14, MFSD12, RANBP9, PTPRN, FAM174C, CXCR5, DNAH10, RBM47, CLN8, EXO1, ALKBH6, MTCH2, ZFPL1, SBNO2, DAG1, CASP4, PIGN, MMP15,
RELCH, KLB, RAB21, TAFAZZIN, GOLPH3, MTCP1, DENND2C, LYSMD1, BORCS7-ASMT, RIOK3, HTATIP2, DUSP1, DNM3, ANXA11, NBEAL1, KIF3B, DSG2, ATRAID, CST3, DNTTIP2, GUCY2C, CNPY2, CTTN, AKR1B1, H2BC21,
INF2, SLC4A1AP, PRXL2A, MINDY4, HEATR5A, UNC13D, TLE6, ADI1

Low expression (721):
NTMT1, ASB6, DPP9-AS1, DPP9, STXBP5-AS1, B2M, NUDCD1, POGLUT1, KHDRBS1, ZNF594, ZNF250, SNORA20, ZNF251, SH3BP5L, ASMTL-AS1, TMEM44, SVBP, PHKA2-AS1, TSPAN31, LOC729162, MT-TA, CCDC146, EIF4EBP3, ZBTB2, MTRFR,
SNORA17B, PLXNC1, SPATC1L, RNF34, LRTM3, PKNOX1, NUP93, MEF2B, SCML1, HDAC3, ZNF195, SNORA75, LOC100129033, EARS2, MYH3, CAPRIN1, TBPL1, RPGR, EIF3F, ACRBP, CEP83-DT, CARS1, MATR3, CEP68, LOC100506606,
PGBD2, POLA1, ALMS1P1, ZNF333, SUFU, FBL, CEP83, PRH1, ATXN2L, NONO, ZBTB18, SNORA29, NR2C1, LYG1, DPY19L3, SWT1, HSCB, PHKA2, LUC7L, POLG2, CDK4, PRMT1, H2AC12, MSL3, GAPVD1,
ST6GALNAC6, ZNF189, UBE2I, TSNARE1, RABL2B, POLK, MTR, NTAQ1, ANKRD27, INPP5B, ZNF496, IFT140, ZNF672, SPOP, ADSL, THOC6, PIGL, SBSPON, APIP, SNORD24, ZNF691, FAM216A, NANOS1, CPSF4L, ZNF584,
GPR107, CDC42EP2, ABCD4, HNRNPA1L2, IVD, PNRC2, RALGDS, TRAF6, ZCWPW1, RPLP2, ERMAP, RAPGEF1, TRMT10B, GGA2, MRPL39, PGM5P2, TFAP4, SECISBP2, BRD3OS, GNA13, CDV3, ASMTL, RRAGB, ENY2, SNORA48,
DYRK1B, LOC100506538, FLT3LG, ACMSD, CCDC59, SF3A3, EIF3C, C12orf76, PATL2, ARL14EP, LOC100130950, U2AF1, ZNF292, HSPBAP1, CACNB1, H3-3B, EMID1, CLHC1, ZMYM3, PDPR, YBX1, TUFM, NFATC2IP, GEMIN5, CORO7,
TMEM121B, DNHD1, LOC286437, PDXP, APLN, MIR4721, MT-TN, ZNF225, CENPV, PTDSS1, SREK1, MED30, SEC14L1, TRA2B, CAPN3, KYAT1, MIR3940, PSMG1, LOC283588, SNORA52, ZNF16, RBMX, ZBTB1, C2, UIMC1,
CXorf38, PUDP, TOP1MT, TAF1, SMARCA4, TEX19, LOC100129216, SERPINF2, LIMD2, C3orf49, SLC1A4, CWC27, TERF2, UBXN1, ANKRD13B, TFB1M, EID2B, CATSPERE, CCNG1, RPS4X, NLRP9, CCNT2-AS1, ITGB1BP2, PAIP2, MIR3064,
CCDC39, TFDP1, SPINDOC, HMGB2, NTHL1, KHSRP, TXLNG, ARHGEF2, ZNF875, SCG5, SNORA65, C1orf50, QTRT1, SRSF10, NUP98, MPND, LINC00987, MGAT2, TMEM39B, SAFB, SNORD54, RSRC2, FNIP1, EIF3CL, SRSF3,
TBC1D24, GATC, ZNF227, CRTC1, RPL27A, RPLP0, LOC100379224, RRP1, LRRC17, MTNAP1, ZBED5, IFT38, PTOV1-AS1, LIN7C, SNORD1A, BRD3, THG1L, SLC27A1, ZNF692, GART, RNPS1, MXI1, DCAF7, ERCC2, HIRA,
ZNF224, OXTR, TGIF2, DIABLO, RNF138P1, ZKSCAN8P1, ATP2A1, KDM2B, CEP135, C12orf43, LRRC34, SNRPF, ZNF34, BTF3, KDM4A-AS1, KDM8, EIF3M, NEURL1, MRPS2, EIF4A1, LOC100508329, CEP120, COMMD5, COPS8, SRSF4,
CEP162, POLR1E, HNRNPK, CARMIL2, ZNF519, ZNF726, RILPL2, COQ8A, CEBPG, CFAP57, OTUD5, YEATS2, TRPV2, NREP, MEN1, EBLN2, RACK1, PLIN4, ZNF714, ZNF124, DISP2, IGBP1, LINC03124, SMC3, LOC100129550,
PPP1CC, MIR939, CCDC73, FBXL12, TMOD1, NSMCE1, TNFRSF13C, MIR3605, BTNL9, SNORD14A, DCP1B, AMER1, PEMT, BCLAF1, FXR1, PIM2, PRR7, ZNF273, RCC2, ZNF510, SNORD36B, LMNB1, INAFM2, GCC2, MAX,
CEP95, SNORD10, SRSF7, XXYLT1, GAS5, DNAJC18, FAM53C, PATZ1, RASGRF2, MAF1, DNAJC24, RPS6KL1, RBAKDN, LOC81691, NEXN-AS1, RRP8, RLF, BLMH, HMGN2, TYMS, CHST7, GAPDHS, MIR497HG, SGF29, PPP1R15A,
CTNNAL1, ARMC8, SNRNP35, DPH7, B9D2, EMILIN2, CDK9, SNORA69, CITED1, NELFB, TECTA, LOC283922, PROZ, ZNF500, JRK, GTF2H1, SNORD139, FAR1, FTX, ZSWIM9, SUMO2, TUBA8, MSL2, SLC25A53, POC5,
RSPO1, DFFB, TLE4, ZNF7, XPO6, BACC1, MPHOSPH9, PRKDC, WDR97, SARS2, ZNF17, WDR19, RPL7A, SAP30, SKOR1, FUT8, RRM2B, NLGN3, MAP3K3, LOC100128164, UBE3D, FBXL13, ARVCF, SNORA27, ZNF100,
GAS5-AS1, PAXBP1-AS1, EPOR, RSL1D1, FIBP, EPB41L4A-AS1, NCBP2, WDR13, TWNK, VWCE, UBE2N, SMARCB1, THAP8, OGT, RNF157-AS1, TCEAL3, C21orf91-OT1, ERCC1, JDP2, LOC284023, ZNF226, MAPKAPK5, DCAF4, CTNNBL1, NXF1,
PRO0611, MRPL28, SLC38A2, SNORA33, PPP5D1P, PRDM2, HNRNPL, DNAJB5, STX2, RPL36A, ADPRM, SNORD6, TCP10L, CDK19, KCNJ13, LSM14A, SAAL1, ENOSF1, CCT8, CARHSP1, SLC43A1, SNORD65, EEF1A1, WDR36, CPSF1,
PABPN1, RBBP6, WTAP, NRM, FABP3, CCNL1, HEMK2, HNRNPA3, FAM184B, SNORD81, GAL3ST4, WDCP, TBX21, MYLK2, PABIR1, MAPKAP1, HERC2P9, USP11, MED27, ZFTRAF1, MGC15705, CD302, SERGEF, TBC1D31, ELAVL1,
BCYRN1, MBD3, TIMM10B, BOD1, MGC16275, BCL2L2-PABPN1, SCARNA16, RNF38, RAN, NASP, POLR3B, NAP1L4, KIF27, ISY1, QPCTL, C21orf91, SNORA64, CPNE1, CD27-AS1, METTL15, SNORD22, CEP89, ZDHHC8, DDX5, ELP4,
REXO4, FRAT1, NAT10, TNRC6A, GCDH, TIGD3, UBE2Z, PARS2, THBS4, COQ5, PALB2, UBA1, RDH14, VRK3, CSPP1, SNHG29, SLC25A41, MTRNR2L1, UBA2, MIR600, WDR54, CSTF3, SMIM7, SCAF8, ZNF554,
BOP1, IKZF5, TAF9B, TMEM91, PWP2, FSIP1, ARMC6, DPF2, MIR548D1, WASF1, POU2F2, SART3, SNORD38A, FAM133B, RGS5, SETD4, SNORD45A, ORC5, TCF20, CFDP1, REV3L, ISY1-RAB43, EWSR1, SCAI, SNORD36A,
TTLL11, CDKL3, TBCB, TAF1L, PEF1, HAGHL, FHIP1B, RMND1, LOC143188, PAXBP1, MYLK3, RTN4RL2, POLE3, AIRIM, LPIN2, BID, QSOX2, VCF2, URI1, BBS12, CCDC62, USP31, C19orf12, KREMEN2, BRD8,
GUCD1, LOC100130157, ZNF416, ERCC6L2-AS1, GID4, PTMA, TRRAP, ZNF654, FAT2, RIC8B, DCUN1D2, SMS, EIF3L, SMARCD1, PLA2G4C, SRSF1, ATRX, PCCA, PPP1R12A, CAMKK2, RPL6, MT-TS1, DEXI, ZBTB25, TMEM225B,
METTL3, FBXO5, PDP1, ZNF263, JPX, LOC390937, MIR1244-2, DRC2, LIN37, CCDC117, ATP6V1G2-DDX39B, SCARF2, C11orf58, PSMA3-AS1, DDX39B, ZNF674-AS1, RIBC1, STK11, SMURF2, HNRNPDL, PDE3B, SMYD3, PRR7-AS1, SNORA81, SH3PXD2A,
FBXL6, SNORD80, GNPDA1, DCHS1, UTP23, SENP3-EIF4A1, LUC7L2, PSAT1, GCNA, DRD4, ZNF182, MT-TD, CDK14, KIF2A, SNORD49A, SNX32, DAXX, TPP2, LOC100507460, DEAF1, LZTR1, RPS23, CCDC28A, MIR573, SCARNA27,
ZNF286B, ZBTB10, RPL35A, GPR62, STMN1, LOC653712, SNHG4, BCLAF3, ARL6IP4, CA5B, RCBTB1, MRPL50, C8orf44, DELE1, PITPNB, CDKN1C, STK10, SNORD43, ZDHHC13, NOL4L, ZKSCAN8, RFXAP, HK2, THSD1P1, ACTMAP,
HMGXB4, LOC283788, LTB, ALDH8A1, LOC100129148, G3BP1, SRRM2-AS1, SYNE3, LSM7, HDHD5, MIR1248, TLCD3A, CPSF6, TRIM32, LUC7L3, RPAIN, BANF1, NSA2, EFNB3, ABCB9, ANKS3, RABL2A, TARDBP, EIF3H, LTBP4,
PHC2, SNORD36C, ST3GAL3, ADORA2A-AS1, SRSF11, LOC389906, EIF2B2, ANP32B, SRRM5, TAF9, AGER, ZNF674, SETX, TSTD2, TRIM66, LOC100506321, CMTM3, SMARCC1, ZFP69, PAPOLG, ZNF146

Gene list: HCC2302
cell line derived from lung (Klijn et al., Nat. Biotechnol., 2015)
